Disease: familial hypertryptophanemia
Species: Homo sapiens
Database: GenCC gene-disease validity submissions
Identifier: MONDO:0010907

Genes (1):
- TDO2 (tryptophan 2,3-dioxygenase): limited (autosomal recessive, ClinGen) PMID:18027945 PMID:19323847; limited (unknown, Labcorp Genetics (formerly Invitae)) PMID:28285122; supportive (autosomal recessive, Orphanet) PMID:28285122; limited (autosomal recessive, PanelApp Australia) PMID:27604308 PMID:28285122
